GO term: tRNA N(6)-L-threonylcarbamoyladenine synthase activity
Species: Mus musculus
Database: Gene Ontology annotations
Description: Catalysis of the reaction: L-threonylcarbamoyladenylate + adenine(37) in tRNA = AMP + N(6)-L-threonylcarbamoyladenine(37) in tRNA.
Identifier: GO:0061711
Synonyms: N(6)-L-threonylcarbamoyladenine synthase activity; t6A synthase activity
Parent terms: is a acyltransferase activity, transferring groups other than amino-acyl groups; is a catalytic activity, acting on a tRNA
Aspect: molecular function
Evidence codes: IEA electronic annotation; ISO sequence orthology; ISS sequence or structural similarity

Genes annotated directly (2):
- Osgep (O-sialoglycoprotein endopeptidase): enables, IEA; ISO
- Osgepl1 (O-sialoglycoprotein endopeptidase-like 1): enables, IEA; ISS; ISO
